vesiculobullous skin disease
Mus musculus, Alliance of Genome Resources disease annotations

A bullous skin disease that is characterized by fluid filled blisters.

Identifier: DOID:2731
Synonyms: Vesicular Skin Disease; Vesicular Skin Diseases; Vesiculobullous Dermatoses; vesiculobullous skin diseases
Parent terms: is a bullous skin disease
Child terms with annotated genes: erythema multiforme (28); atrichia with papular lesions (2); epidermolysis bullosa (24); dermatitis herpetiformis (4); Blister (3)
Evidence codes: IEA electronic annotation

Associated genes (3):
- Ccl26 (C-C motif chemokine ligand 26): marker via orthology, IEA based on CCL26 (Hsa)
- Fermt1 (fermitin family member 1): implicated via orthology, IEA based on FERMT1 (Hsa)
- Anxa1 (annexin A1): marker via orthology, IEA based on ANXA1 (Hsa)

Further genes annotated to more specific terms (55):
Cd151, Cd40, Cd40lg, Cd8a, Clu, Col17a1, Col7a1, Dsp, Dst, Eln, Exph5, Fermt2, Fermt3, Grip1, Gstm1, Gstm2, Gstm3, Gstm6, H2-Ab1, H2-D1, H2-K1, H2-L, H2-M10.1, H2-M10.2, H2-M10.4,
H2-M2, H2-M3, H2-Q1, H2-Q10, H2-Q2, H2-Q4, H2-Q6, H2-Q7, H2-Q8, H2-T23, Hr, Igfbp3, Itga3, Itga6, Itgb4, Klhl24, Krt14, Krt5, Lama3, Lamb3, Lamc2, Lta, Mmp1a, Mmp1b, Mmp9,
Nfkbiz, Odc1, Plec, Tnf, Vegfa
